# ribonuclease MRP activity

Organism: Gallus gallus
Source: Gene Ontology annotations
Aspect: molecular function
Evidence codes: IEA electronic annotation

Catalysis of the site-specific cleavage of RNA by a catalytic RNA-mediated mechanism; substrates include the A3 site in the ITS1 of pre-rRNA.

Genes annotated directly (1):
- RNase_MRP: enables, IEA

Complexes and other annotated entities (2):
- RNase MRP: enables, IEA
- lncRNA (ENSGALG00010008743.1): enables, IEA

Identifier: GO:0000171
Synonyms: RNase MRP
Parent terms: is a RNA endonuclease activity; is a hydrolase activity, acting on ester bonds
